# cellular response to triglyceride

Organism: Sus scrofa
Source: Gene Ontology annotations
Aspect: biological process
Evidence codes: IEA electronic annotation

Any process that results in a change in state or activity of a cell (in terms of movement, secretion, enzyme production, gene expression, etc.) as a result of a triglyceride stimulus.

Genes annotated directly (1):
- GPLD1 (glycosylphosphatidylinositol specific phospholipase D1): involved in, IEA

Identifier: GO:0071401
Synonyms: cellular response to triacylglyceride; cellular response to triacylglycerol
Parent terms: is a response to triglyceride; is a cellular response to lipid; is a cellular response to oxygen-containing compound
